# ZNF337 (zinc finger protein 337)

Organism: Homo sapiens
Source: ChEA3, Enrichr query co-occurrence library
Content: the 300 genes that most often appear with the factor in gene lists submitted for enrichment analysis

Co-occurring genes (299):
EGR1, NCOA3, LRIG1, BHLHE40, HOOK2, TP53INP1, ITM2C, PLK2, BTG2, DDIT4, PXDN, CDKN1A, GDF15, COLEC11, CTDSP2, HNRNPU, XPC, PDPK1, HHAT, PGF, ZMAT3, GADD45A, TXNIP, SESN1, AHSA2P,
WSB1, DPYSL2, SULF2, NEAT1, LUC7L3, OGT, AURKB, DDB2, CHD6, FEM1C, RBM6, FANCA, CLK4, DMTF1, POLR1G, PNISR, DRAM1, GNPDA1, EPRS1, RALGDS, DDOST, CELSR1, CMBL, CALCOCO1, AHNAK,
ZFP36L1, ZNF83, ZNF767P, OSER1, MYC, HOOK1, PKN1, DDX17, RSRP1, PRKCSH, MDM2, CYFIP2, ATF3, ACTA2, MIMS2, SESN2, DGKA, CFLAR, FGFR1, RBM5, MELTF, NUMA1, CEBPD, ZNF33B, TRAK1,
EPM2AIP1, BCL6, MXI1, JUN, DDR2, JUNB, SERPINB8, NKTR, ENC1, TNFRSF10B, KDM4B, MAPK8IP3, COQ8A, FNBP4, HECA, NOTCH1, MLF2, ANKRA2, ZNF266, DST, PIDD1, BIRC3, TSC22D3, SGK1, MDC1,
ASPM, POLR1B, NINJ1, SMIM29, KDM5B, CDK5RAP3, TMT1A, CBFA2T2, NIPAL3, ID3, ANKRD10, FOS, RRM2B, AHNAK2, ARAP1, TRIM22, GOLGA8B, CEP68, PLXNB2, PRNP, AKAP13, PDCD4, TSC1, SUGP2, MAN2C1,
KLHL24, YPEL5, SVIL, PMAIP1, ZNF84, PITRM1, DUSP12, ZNF79, GOLGA8A, PIGU, SMAD3, PLXNB1, ARHGAP42, NISCH, SATB1, VEGFA, TP53I3, ZNF160, TRAF3, NLRP4, TOB1, FDXR, SRCAP, NDRG1, BRWD1,
OGA, NR3C1, CHEK2, MZF1, SYTL2, BAX, RBM25, CIRBP, ASXL1, SGSM2, NLRP1, HSPA4L, MCM2, ABCA1, DDIT3, EZH2, PPM1D, SUSD6, BBC3, MCM3, PRKAB1, ZFP90, LUC7L, ZNF514, TSPYL2,
DHRS3, CCNG2, MKI67, TARBP1, CES1, TENT5A, ZNF133, ZNF692, VCAN, NEURL1, ZNF224, PCMTD2, STX16, CAPRIN2, ABCA5, HMGCS1, ZNF37A, LRRFIP1, FHL2, C1D, HNRNPH1, SOX4, THBS1, CDC25B, TRAF4,
EFNA2, RGS16, PHF21A, ARGLU1, GATD3, PSTPIP2, SPTAN1, DEPP1, ZNF195, CCNL2, CREBZF, ADGRG1, IRS2, APBB3, BBS1, ZNF302, STAT3, PPP1R15A, L3MBTL1, BLCAP, ASNS, PCNT, FOXN3, AP1G2, FASN,
TIGAR, ATOSA, KIF14, MYCBP2, HJURP, PRKAB2, CSF1, MACF1, TNS3, BCL11A, ABCB1, ABLIM1, DIDO1, PTPRF, MFGE8, PRC1, DUSP6, RNF144B, CUL9, SRRM2, IER3, PARP12, FAT1, MTMR3, KAT2A,
PDE4D, ZNF14, ZNF248, BCL2L1, DNPEP, LENG8, ZFHX3, MALAT1, SEC31B, NR5A1, PMEPA1, ZBTB18, TPX2, SRSF6, PDE4DIP, ZNF292, ISCU, SLC38A1, ENGASE, TRIB1, TLE4, BTAF1, KMT2A, KHDC4, RBM39,
GPC1, CEP290, KLF6, SPRY1, HSPG2, KDM3A, DCP1B, XBP1P1, H1-0, FLNB, NINL, TTC14, THBS3, SNRNP70, AEN, UTRN, SH3PXD2A, RNF213, SYNE2, AKT3, TRAF5, MRTFA, PODXL, EFNB1
